Gene set: TG(22:1(13Z)/22:6(4Z,7Z,10Z,13Z,16Z,19Z)/20:4(5Z,8Z,11Z,14Z))
Species: Homo sapiens
Database: Harmonizome dataset HMDB Metabolites of Enzymes
Link: http://www.hmdb.ca/metabolites/HMDB51890
Set type: metabolite
Association: protein-metabolite associations by manual literature curation
Measurement: association by literature curation

Genes (34):
LPL PNLIP LIPC CD36 PNPLA4 MOGAT2 APOA5 CPT1B MTTP LIPE APOC3 APOA4 MOGAT1 CES1 CPT1A PLB1 MGLL PNLIPRP1 LIPF P4HB PNPLA3 APOA1 DGAT1 LIPG APOB
CEL SLC27A1 CPT2 PNLIPRP2 DGAT2 CETP APOE MOGAT3 LIPA
